# MYOD1 (myogenic differentiation 1) (part 9 of 9)

Organism: Homo sapiens
Source: GTRD 20.06
Method: at least one ChIP-seq meta-cluster of the factor in the promoter, -1000 to +100 bp from the transcription start site

Bound genes, continued:
STOM, STOML1, STOML2, STON1, STON1-GTF2A1L, STON2, STOX1, STOX2, STPG1, STPG2, STPG3-AS1, STPG4, STRA6, STRADA, STRADB, STRAP, STRBP, STRC, STRIP1, STRIP2, STRN, STRN3, STRN4, STT3A, STT3A-AS1,
STT3B, STUB1, STUB1-DT, STUM, STX10, STX11, STX12, STX16, STX16-NPEPL1, STX17, STX18, STX18-AS1, STX1A, STX1B, STX2, STX3, STX4, STX5, STX5-DT, STX6, STX7, STX8, STXBP1, STXBP2, STXBP3,
STXBP4, STXBP5, STXBP5-AS1, STXBP5L, STXBP6, STYK1, STYX, STYXL1, STYXL2, SUB1, SUCLA2, SUCLA2-AS1, SUCLG1, SUCLG2, SUCLG2-DT, SUCNR1, SUCO, SUDS3, SUFU, SUGCT, SUGP1, SUGP2, SUGT1, SUGT1-DT, SUGT1P1,
SUGT1P3, SUGT1P4-STRA6LP, SUGT1P4-STRA6LP-CCDC180, SULF1, SULF2, SULT1A1, SULT1C2, SULT2B1, SULT4A1, SULT6B1, SUMF2, SUMO1, SUMO2, SUMO2P14, SUMO2P15, SUMO3, SUN1, SUN2, SUN3, SUOX, SUPT16H, SUPT20H, SUPT3H, SUPT4H1, SUPT5H,
SUPT6H, SUPT7L, SUPV3L1, SURF1, SURF2, SURF4, SURF6, SUSD1, SUSD2, SUSD3, SUSD4, SUSD5, SUSD6, SUV39H1, SUV39H2, SUZ12, SV2A, SV2B, SV2C, SVBP, SVEP1, SVIL, SVIL-AS1, SVIP, SVOP,
SWAP70, SWI5, SWSAP1, SWT1, SYAP1, SYBU, SYCE1L, SYCE2, SYCE3, SYCP2, SYCP2L, SYDE1, SYDE2, SYF2, SYMPK, SYN1, SYN2, SYN3, SYNC, SYNCRIP, SYNDIG1, SYNDIG1L, SYNE1, SYNE1-AS1, SYNE2,
SYNE3, SYNE3-AS1, SYNE4, SYNGAP1, SYNGR1, SYNGR2, SYNGR3, SYNGR4, SYNJ1, SYNJ2, SYNJ2BP, SYNJ2BP-COX16, SYNM, SYNPO, SYNPO2, SYNPO2L, SYNRG, SYP, SYPL1, SYPL1P2, SYPL2, SYS1, SYS1-DBNDD2, SYT1, SYT11,
SYT12, SYT13, SYT14, SYT16, SYT17, SYT2, SYT3, SYT4, SYT5, SYT6, SYT7, SYT8, SYT9, SYT9-AS1, SYTL1, SYTL2, SYTL3, SYVN1, SZRD1, SZT2, TAB1, TAB2, TAB2-AS1, TAC1, TAC3,
TACC1, TACC2, TACC3, TACO1, TACR1, TACR3, TADA1, TADA2A, TADA2B, TADA3, TAF1, TAF10, TAF11, TAF11L14, TAF12, TAF13, TAF13P2, TAF15, TAF1A, TAF1A-AS1, TAF1B, TAF1C, TAF1D, TAF2, TAF3,
TAF4, TAF4B, TAF5, TAF5L, TAF6, TAF6L, TAF7, TAF7L, TAF8, TAF9, TAF9B, TAFA2, TAFAZZIN, TAGAP-AS1, TAGLN, TAGLN2, TAGLN3, TAL1, TALDO1, TAMALIN, TAMM41, TANC1, TANGO2, TANGO6, TANK,
TAOK1, TAOK2, TAOK3, TAP1, TAP2, TAPBPL, TAPT1, TAPT1-AS1, TARBP1, TARBP2, TARDBP, TARID, TARS1, TARS2, TARS3, TAS1R1, TAS1R3, TASOR, TASOR2, TASP1, TAT-AS1, TATDN1, TATDN1P1, TATDN2, TATDN3,
TAX1BP1, TAX1BP1-AS1, TAX1BP3, TBATA, TBC1D1, TBC1D10A, TBC1D10B, TBC1D10C, TBC1D12, TBC1D13, TBC1D14, TBC1D15, TBC1D16, TBC1D17, TBC1D19, TBC1D2, TBC1D20, TBC1D22A, TBC1D22B, TBC1D23, TBC1D24, TBC1D25, TBC1D26, TBC1D29P, TBC1D2B,
TBC1D30, TBC1D31, TBC1D32, TBC1D3P5, TBC1D4, TBC1D5, TBC1D8, TBC1D8-AS1, TBC1D8B, TBC1D9, TBC1D9B, TBCA, TBCB, TBCC, TBCCD1, TBCD, TBCEL, TBCK, TBK1, TBKBP1, TBL1X, TBL1XR1, TBL2, TBL3, TBP,
TBPL1, TBPL2, TBR1, TBX1, TBX10, TBX15, TBX18, TBX2, TBX20, TBX21, TBX3, TBX4, TBX5, TBX6, TBXA2R, TBXAS1, TBXT, TCAF1, TCAIM, TCAM1P, TCAP, TCEA1, TCEA1P4, TCEA2, TCEA3,
TCEAL1, TCEAL3, TCEAL4, TCEAL7, TCEAL8, TCEAL9, TCEANC, TCEANC2, TCERG1, TCERG1P2, TCF12, TCF19, TCF20, TCF21, TCF24, TCF25, TCF3, TCF4, TCF7, TCF7L1, TCF7L2, TCFL5, TCHP, TCIM, TCIRG1,
TCN2, TCOF1, TCP1, TCP11, TCP11L1, TCP11L2, TCTA, TCTN1, TCTN2, TCTN3, TDG, TDP1, TDP2, TDRD10, TDRD12, TDRD3, TDRD5, TDRD7, TDRG1, TDRKH, TDRKH-AS1, TDRP, TEAD1, TEAD1-AS1, TEAD2,
TEAD3, TEAD4, TEC, TECPR1, TECPR2, TECR, TEDC1, TEDC2, TEDC2-AS1, TEF, TEFM, TEKT2, TEKT3, TEKT4P3, TELO2, TEN1, TEN1-CDK3, TENM2, TENM3, TENM4, TENM4-AS1, TENT2, TENT4A, TENT4B, TENT5A,
TENT5B, TENT5C, TENT5C-DT, TEP1, TEPSIN, TERF1, TERF2, TERLR1, TES, TESK1, TESK2, TESMIN, TESPA1, TET2, TET3, TEX10, TEX14, TEX15, TEX2, TEX22, TEX26-AS1, TEX26-AS2, TEX261, TEX264, TEX30,
TEX36-AS1, TEX38, TEX41, TEX44, TEX47, TEX48, TEX55, TEX9, TF, TFAM, TFAP2A, TFAP2C, TFAP2E-AS1, TFAP4, TFB1M, TFB2M, TFCP2, TFDP1, TFDP2, TFE3, TFEB, TFF3, TFG, TFIP11, TFIP11-DT,
TFPI, TFPI2, TFPT, TFR2, TFRC, TG, TGDS, TGFB1, TGFB1I1, TGFB2, TGFB3, TGFBI, TGFBR1, TGFBR2, TGFBR3, TGFBR3L, TGFBRAP1, TGIF1, TGIF2, TGIF2-RAB5IF, TGILR, TGM2, TGOLN2, TGS1, TH2LCRR,
THADA, THAP1, THAP10, THAP11, THAP12, THAP2, THAP3, THAP3P1, THAP4, THAP5, THAP6, THAP7, THAP7-AS1, THAP8, THAP9, THAP9-AS1, THBS1, THBS2, THBS3, THBS3-AS1, THBS4, THBS4-AS1, THEM4, THEM5, THEM6,
THEMIS2, THG1L, THNSL1, THNSL2, THOC1, THOC2, THOC3, THOC5, THOC6, THOC7, THOP1, THPO, THRA, THRAP3, THRB, THRSP, THSD1, THSD4, THSD7A, THTPA, THUMPD1, THUMPD2, THUMPD3, THUMPD3-AS1, THY1,
THYN1, TIA1, TIAF1, TIAL1, TIAM1, TIAM1-AS1, TIAM2, TICAM1, TICAM2, TICRR, TIE1, TIFA, TIGAR, TIGD1, TIGD2, TIGD3, TIGD4, TIGD5, TIGD6, TIGD7, TIGIT, TILRLS, TIMCC, TIMELESS, TIMM10,
TIMM10B, TIMM13, TIMM17A, TIMM17B, TIMM21, TIMM22, TIMM23, TIMM23B, TIMM29, TIMM44, TIMM50, TIMM8A, TIMM8B, TIMM9, TIMMDC1, TIMP1, TIMP2, TIMP3, TINAG, TINAGL1, TINCR, TINF2, TIPARP, TIPE1, TIPE2,
TIPIN, TIPRL, TIRAP, TIRAP-AS1, TJAP1, TJP1, TJP2, TJP3, TK1, TK2, TKFC, TKT, TLCD1, TLCD2, TLCD3A, TLCD3B, TLCD4, TLCD4-RWDD3, TLCD5, TLDC2, TLE1, TLE1-DT, TLE2, TLE3, TLE4,
TLE5, TLE6, TLK1, TLK2, TLL1, TLL2, TLN1, TLN2, TLN2-AS2, TLR1, TLR10, TLR12P, TLR3, TLR4, TLR5, TLR9, TLX2, TLX3, TM2D1, TM2D2, TM2D3, TM4SF1, TM4SF1-AS1, TM4SF19, TM4SF19-AS1,
TM4SF4, TM6SF1, TM6SF2, TM7SF2, TM7SF3, TM9SF1, TM9SF2, TM9SF3, TM9SF4, TMA16, TMA7, TMA7B, TMBIM1, TMBIM4, TMBIM6, TMC1, TMC4, TMC5, TMC6, TMC7, TMC8, TMCC1, TMCC1-DT, TMCC2, TMCC3,
TMCO1, TMCO2, TMCO4, TMCO5A, TMCO6, TMED1, TMED10, TMED2, TMED3, TMED4, TMED5, TMED7, TMED7-TICAM2, TMED8, TMED9, TMEFF1, TMEFF2, TMEM100, TMEM101, TMEM102, TMEM105, TMEM106A, TMEM106B, TMEM106C, TMEM107,
TMEM108, TMEM109-DT, TMEM11, TMEM11-DT, TMEM114, TMEM115, TMEM116, TMEM117, TMEM119, TMEM120A, TMEM120B, TMEM121, TMEM121B, TMEM123, TMEM123-DT, TMEM126A, TMEM126B, TMEM127, TMEM128, TMEM129, TMEM130, TMEM131, TMEM131L, TMEM132A, TMEM132B,
TMEM132C, TMEM132E, TMEM134, TMEM135, TMEM138, TMEM139, TMEM141, TMEM143, TMEM144, TMEM145, TMEM147, TMEM147-AS1, TMEM14A, TMEM14B, TMEM14B-DT, TMEM14C, TMEM14EP, TMEM150A, TMEM150C, TMEM154, TMEM160, TMEM161A, TMEM161B, TMEM161B-DT, TMEM165,
TMEM167A, TMEM167B, TMEM168, TMEM169, TMEM17, TMEM170A, TMEM170B, TMEM175, TMEM177, TMEM178A, TMEM178B, TMEM179, TMEM179B, TMEM18, TMEM18-DT, TMEM181, TMEM182, TMEM183A, TMEM183AP5, TMEM184A, TMEM184B, TMEM184B-AS1, TMEM184C, TMEM185A, TMEM185B,
TMEM186, TMEM187, TMEM191A, TMEM198, TMEM198B, TMEM200A, TMEM200B, TMEM200C, TMEM201, TMEM203, TMEM204, TMEM205, TMEM208, TMEM209, TMEM210, TMEM212, TMEM214, TMEM216, TMEM217, TMEM218, TMEM219, TMEM220-AS1, TMEM221, TMEM222, TMEM223,
TMEM225B, TMEM229A, TMEM229B, TMEM230, TMEM231, TMEM232, TMEM234, TMEM235, TMEM237, TMEM238, TMEM242, TMEM243, TMEM244, TMEM245, TMEM246-AS1, TMEM248, TMEM25, TMEM250, TMEM252, TMEM252-DT, TMEM253, TMEM254, TMEM255B, TMEM256, TMEM258,
TMEM259, TMEM26, TMEM26-AS1, TMEM260, TMEM263, TMEM263-DT, TMEM266, TMEM267, TMEM268, TMEM269, TMEM271, TMEM272, TMEM273, TMEM274P, TMEM30A-DT, TMEM33, TMEM35B, TMEM37, TMEM38A, TMEM38B, TMEM39A, TMEM39B, TMEM40, TMEM41A, TMEM41B,
TMEM42, TMEM43, TMEM44, TMEM45A, TMEM45B, TMEM50A, TMEM50B, TMEM51, TMEM51-AS1, TMEM52, TMEM53, TMEM54, TMEM59, TMEM59L, TMEM60, TMEM61, TMEM62, TMEM63A, TMEM63B, TMEM63C, TMEM64, TMEM65, TMEM67, TMEM68, TMEM69,
TMEM70, TMEM71, TMEM72-AS1, TMEM74, TMEM74B, TMEM79, TMEM80, TMEM82, TMEM86A, TMEM87A, TMEM87B, TMEM88, TMEM8B, TMEM9, TMEM91, TMEM92, TMEM94, TMEM95, TMEM97, TMEM98, TMEM9B, TMF1, TMIE, TMIGD2, TMIGD3,
TMLHE, TMOD1, TMOD2, TMOD3, TMPO, TMPO-AS1, TMPOP2, TMPPE, TMPRSS11CP, TMPRSS12, TMPRSS7, TMSB10, TMSB15B, TMSB4X, TMSB4XP4, TMT1A, TMT1B, TMTC1, TMTC2, TMTC3, TMTC4, TMUB1, TMUB2, TMX1, TMX2,
TMX2-CTNND1, TMX3, TMX4, TNC, TNFAIP1, TNFAIP2, TNFAIP3, TNFAIP8, TNFRSF10A, TNFRSF10A-DT, TNFRSF10B, TNFRSF10B-AS1, TNFRSF10C, TNFRSF11A, TNFRSF11B, TNFRSF12A, TNFRSF13C, TNFRSF14, TNFRSF18, TNFRSF19, TNFRSF1A, TNFRSF1B, TNFRSF21, TNFRSF25, TNFRSF8,
TNFSF12, TNFSF12-TNFSF13, TNFSF13, TNFSF13B, TNFSF18, TNFSF4, TNFSF9, TNIK, TNIP1, TNIP2, TNIP3, TNK1, TNK2, TNKS, TNKS2, TNKS2-DT, TNNC1, TNNC2, TNNI1, TNNI2, TNNI3, TNNT1, TNNT2, TNNT3, TNP1,
TNPO1, TNPO2, TNPO3, TNRC18, TNRC6A, TNRC6B, TNRC6C, TNRC6C-AS1, TNS1, TNS2, TNS2-AS1, TNS3, TNXB, TOB1, TOB1-AS1, TOB2, TOE1, TOGARAM1, TOGARAM2, TOLLIP, TOLLIP-DT, TOM1, TOM1L1, TOM1L2, TOMM20,
TOMM20L, TOMM20P2, TOMM22, TOMM34, TOMM40, TOMM40L, TOMM5, TOMM6, TOMM7, TOMM70, TONSL, TOP1, TOP1MT, TOP2A, TOP2B, TOP3A, TOP3B, TOP6BL, TOPBP1, TOPORS, TOR1A, TOR1AIP1, TOR1AIP2, TOR1B, TOR2A,
TOR3A, TOR4A, TOX, TOX-DT, TOX2, TOX3, TOX4, TP53, TP53BP1, TP53BP2, TP53I11, TP53I13, TP53I3, TP53INP1, TP53INP2, TP53RK, TP53TG1, TP53TG5, TP73, TP73-AS2, TPBG, TPCN1, TPCN2, TPD52, TPD52L1,
TPD52L2, TPGS1, TPGS2, TPH2, TPI1, TPI1P2, TPK1, TPM1, TPM2, TPM3, TPM3P9, TPM4, TPMT, TPO, TPP1, TPP2, TPPP, TPPP3, TPR, TPRA1, TPRG1, TPRG1L, TPRG1LP1, TPRKB, TPRN,
TPRX1, TPRXL, TPSG1, TPSP1, TPSP2, TPST1, TPST2, TPT1, TPT1P3, TPTE2, TPTE2-AS1, TPTEP1, TPX2, TRA2A, TRA2B, TRABD, TRABD-AS1, TRABD2B, TRAC, TRADD, TRAF1, TRAF2, TRAF3, TRAF3IP2, TRAF3IP2-AS1,
TRAF3IP3, TRAF4, TRAF5, TRAF6, TRAF7, TRAFD1, TRAIP, TRAJ17, TRAJ23, TRAJ24, TRAJ35, TRAJ41, TRAJ42, TRAJ45, TRAJ46, TRAJ48, TRAJ49, TRAJ50, TRAJ53, TRAJ54, TRAJ56, TRAJ59, TRAJ60, TRAJ7, TRAK1,
TRAK2, TRAM1, TRAM1L1, TRAM2, TRAM2-AS1, TRAP1, TRAPPC1, TRAPPC10, TRAPPC11, TRAPPC12, TRAPPC13, TRAPPC14, TRAPPC2, TRAPPC2B, TRAPPC2L, TRAPPC3, TRAPPC4, TRAPPC5, TRAPPC6A, TRAPPC6B, TRAPPC8, TRAPPC9, TRAV4, TRAV6, TRAV8-6,
TRBV10-3, TRBV12-2, TRBV12-3, TRBV13, TRBV14, TRBV20-1, TRBV20OR9-2, TRBV27, TRBV29-1, TRBV5-4, TRBV5-5, TRBV6-4, TRBV6-6, TRBV7-1, TRBV8-1, TRBV9, TRCR1, TRD-AS1, TRDD3, TRDJ1, TRDMT1, TREM2, TRERF1, TREX1, TREX2,
TRG-AS1, TRGV1, TRGV11, TRGV2, TRGV3, TRGV4, TRGV5, TRGV5P, TRGV7, TRGV9, TRHDE, TRIAP1, TRIB1, TRIB2, TRIB3, TRIDDENT, TRIL, TRIM11, TRIM13, TRIM14, TRIM16, TRIM16L, TRIM2, TRIM21, TRIM22,
TRIM23, TRIM24, TRIM25, TRIM26, TRIM27, TRIM28, TRIM29, TRIM3, TRIM32, TRIM33, TRIM34, TRIM35, TRIM36, TRIM37, TRIM39, TRIM4, TRIM41, TRIM44, TRIM45, TRIM46, TRIM47, TRIM5, TRIM51G, TRIM52, TRIM54,
TRIM55, TRIM56, TRIM59, TRIM59-IFT80, TRIM6, TRIM6-TRIM34, TRIM61, TRIM62, TRIM63, TRIM65, TRIM66, TRIM67, TRIM67-AS1, TRIM68, TRIM69, TRIM7, TRIM71, TRIM72, TRIM75, TRIM8, TRIM9, TRIO, TRIOBP, TRIP10, TRIP11,
TRIP12, TRIP13, TRIP4, TRIP6, TRIQK, TRIR, TRIT1, TRMO, TRMT1, TRMT10A, TRMT10B, TRMT10C, TRMT11, TRMT112, TRMT13, TRMT1L, TRMT2A, TRMT2B, TRMT44, TRMT5, TRMT6, TRMT61A, TRMT61B, TRMT9B, TRMU,
TRNAU1AP, TRNP1, TRNT1, TROAP, TRPC1, TRPC2, TRPC3, TRPC4, TRPC4AP, TRPC6, TRPC6P5, TRPC6P7, TRPM2, TRPM3, TRPM4, TRPM7, TRPM8, TRPS1, TRPT1, TRPV1, TRPV2, TRPV3, TRPV4, TRRAP, TRUB1,
TRUB2, TSACC, TSC1, TSC2, TSC22D1, TSC22D1-AS1, TSC22D2, TSC22D3, TSC22D4, TSEN15, TSEN2, TSEN34, TSEN54, TSFM, TSG101, TSGA10, TSHR, TSHZ1, TSHZ2, TSHZ3, TSKU, TSKU-AS1, TSLIG1, TSLIG2, TSLIG3B,
TSLIG3C, TSLP, TSN, TSNARE1, TSNAX, TSNAX-DISC1, TSNAX-DT, TSNAXIP1, TSPAN1, TSPAN10, TSPAN11, TSPAN12, TSPAN13, TSPAN14, TSPAN15, TSPAN17, TSPAN18, TSPAN19, TSPAN2, TSPAN3, TSPAN31, TSPAN32, TSPAN33, TSPAN4, TSPAN5,
TSPAN6, TSPAN7, TSPAN9, TSPAN9-IT1, TSPEAR-AS1, TSPO, TSPOAP1, TSPOAP1-AS1, TSPY26P, TSPYL1, TSPYL2, TSPYL4, TSPYL5, TSR1, TSR3, TSSC4, TSSK1B, TSSK2, TSSK3, TSSK4, TSSK6, TST, TSTD1, TSTD2, TSTD3,
TTBK1, TTBK2, TTC1, TTC12, TTC12-DT, TTC13, TTC14, TTC14-DT, TTC16, TTC17, TTC19, TTC21A, TTC21B, TTC23, TTC23-AS1, TTC23L, TTC23L-AS1, TTC24, TTC27, TTC28, TTC28-AS1, TTC29, TTC3, TTC31, TTC32,
TTC33, TTC36-AS1, TTC38, TTC39A, TTC39A-AS1, TTC39B, TTC39C, TTC39C-AS1, TTC4, TTC41P, TTC5, TTC6, TTC7A, TTC7B, TTC7B-AS1, TTC7B-AS2, TTC8, TTC9, TTC9-DT, TTC9B, TTC9C, TTF1, TTF2, TTI1, TTI2,
TTK, TTL, TTLL1, TTLL10, TTLL11, TTLL12, TTLL13, TTLL3, TTLL4, TTLL5, TTLL6, TTLL7, TTLL9, TTN, TTPA, TTPAL, TTTY14, TTTY15, TTYH1, TTYH2, TTYH3, TUB, TUBA1A, TUBA1B, TUBA1C,
TUBA3FP, TUBA4A, TUBA4B, TUBA8, TUBB, TUBB1, TUBB2A, TUBB2B, TUBB3, TUBB4B, TUBB6, TUBB8, TUBBP1, TUBD1, TUBE1, TUBG1, TUBG2, TUBGCP2, TUBGCP3, TUBGCP4, TUBGCP5, TUBGCP6, TUFM, TUFT1, TUG1,
TULP3, TULP4, TUNAR, TUSC1, TUSC2, TUSC3, TUT1, TUT4, TUT7, TVP23B, TVP23C, TVP23C-CDRT4, TVP23CP1, TWF1, TWF2, TWF2-DT, TWIST1, TWIST2, TWNK, TWSG1, TWSG1-DT, TXK, TXLNA, TXLNB, TXLNG,
TXLNGY, TXN, TXN2, TXNDC11, TXNDC12, TXNDC15, TXNDC16, TXNDC17, TXNDC5, TXNDC9, TXNIP, TXNL1, TXNL4A, TXNL4B, TXNRD1, TXNRD2, TXNRD3NB, TYK2, TYMP, TYMS, TYMSP2, TYRO3, TYSND1, TYW1, TYW1B,
TYW2, TYW3, TYW5, TZMP1, U2AF1, U2AF1L4, U2AF2, U2SURP, U2SURP-AS1, U47924.1, U47924.2, U62317.2, U7, U73169.1, U8, UACA, UAP1, UAP1L1, UBA1, UBA2, UBA3, UBA5, UBA52, UBA6, UBA6-DT,
UBA7, UBAC1, UBAC2, UBAC2-AS1, UBALD1, UBALD2, UBAP1, UBAP1L, UBAP2, UBAP2L, UBASH3B, UBB, UBC, UBE2A, UBE2B, UBE2C, UBE2D1, UBE2D2, UBE2D3, UBE2D4, UBE2E1, UBE2E2, UBE2E2-DT, UBE2E3, UBE2F,
UBE2F-SCLY, UBE2G1, UBE2G2, UBE2H, UBE2I, UBE2J1, UBE2J2, UBE2K, UBE2L3, UBE2L5, UBE2L6, UBE2M, UBE2N, UBE2O, UBE2Q1, UBE2Q2, UBE2Q2P1, UBE2Q2P7, UBE2QL1, UBE2R2, UBE2S, UBE2T, UBE2U, UBE2V1, UBE2V1P4,
UBE2V2, UBE2W, UBE2Z, UBE3A, UBE3B, UBE3C, UBE3D, UBE4A, UBE4B, UBFD1, UBIAD1, UBL3, UBL4A, UBL5, UBL7, UBL7-DT, UBLCP1, UBN1, UBN2, UBOX5, UBP1, UBQLN1, UBQLN1-AS1, UBQLN2, UBQLN4,
UBR1, UBR2, UBR3, UBR4, UBR5, UBR7, UBTD1, UBTD2, UBTF, UBXN1, UBXN10, UBXN11, UBXN2A, UBXN2B, UBXN4, UBXN6, UBXN7, UBXN8, UCHL1, UCHL1-DT, UCHL3, UCHL5, UCK1, UCK2, UCKL1,
UCN, UCN2, UCN3, UCP2, UEVLD, UFC1, UFD1, UFD1-AS1, UFL1, UFM1, UFSP1, UFSP2, UGCG, UGDH, UGDH-AS1, UGGT1, UGGT2, UGP2, UGT2B26P, UGT3A1, UGT8, UHMK1, UHRF1, UHRF2, UICLM,
UIMC1, ULBP1, ULBP2, ULBP3, ULK1, ULK2, ULK3, ULK4, UMAD1, UMPS, UNC119, UNC119B, UNC13A, UNC13B, UNC13D, UNC45A, UNC45B, UNC50, UNC5B, UNC5B-AS1, UNC5C, UNC79, UNC80, UNC93B1, UNG,
UNK, UNKL, UNKL-AS1, UPB1, UPF1, UPF2, UPF3A, UPF3B, UPK2, UPK3A, UPK3B, UPP1, UPP2, UPRT, UQCC1, UQCC2, UQCC3, UQCC4, UQCC5, UQCC6, UQCR10, UQCR11, UQCRB, UQCRB-AS1, UQCRBP2,
UQCRC1, UQCRC2, UQCRFS1-DT, UQCRH, UQCRQ, URAHP, URB1, URB2, URGCP, URGCP-MRPS24, URI1, URM1, UROC1, UROD, UROS, USB1, USE1, USF1, USF2, USF3, USH1C, USH1G, USHBP1, USO1, USP1,
USP10, USP11, USP12, USP13, USP14, USP15, USP16, USP18, USP19, USP2, USP2-AS1, USP20, USP21, USP22, USP24, USP25, USP27X, USP27X-DT, USP28, USP3, USP3-AS1, USP30, USP31, USP32, USP32P1,
USP33, USP34, USP34-DT, USP35, USP36, USP37, USP38, USP38-DT, USP39, USP4, USP40, USP41P, USP42, USP43, USP44, USP45, USP46, USP46-DT, USP47, USP48, USP49, USP5, USP51, USP53, USP54,
USP6NL, USP6NL-AS1, USP7, USP7-AS1, USP8, USP9X, USPL1, UST, UTP11, UTP14A, UTP15, UTP18, UTP20, UTP23, UTP25, UTP3, UTP4, UTP6, UTRN, UTS2B, UTY, UVRAG, UVSSA, UXS1, UXT,
VAC14, VAMP1, VAMP2, VAMP3, VAMP4, VAMP5, VAMP7, VAMP8, VANGL1, VANGL2, VAPA, VAPB, VARS1, VARS2, VASH1, VASH2, VASN, VASP, VAT1, Vault, Vault-3, VAV1, VAV2, VAV3, VAV3-AS1,
VAX2, VBP1, VCAM1, VCAN, VCAN-AS1, VCF1, VCF2, VCL, VCP, VCPIP1, VCPKMT, VDAC1, VDAC1P13, VDAC2, VDAC3, VDR, VEGFA, VEGFB, VEGFC, VEPH1, VESTAR, VEZF1, VEZT, VGF, VGLL1,
VGLL2, VGLL3, VGLL4, VHL, VILL, VIM, VIM-AS1, VIP, VIPAS39, VIPR1, VIRMA, VIRMA-DT, VIT, VKORC1, VKORC1L1, VLDLR, VLDLR-AS1, VMA12, VMA21, VMA22, VMAC, VMO1, VMP1, VN1R71P, VN1R93P,
VNN1, VNN2, VOPP1, VPS11, VPS13A, VPS13A-AS1, VPS13B, VPS13B-DT, VPS13C, VPS13D, VPS16, VPS18, VPS25, VPS26A, VPS26B, VPS26C, VPS28, VPS29, VPS33A, VPS33B, VPS33B-DT, VPS35, VPS35L, VPS36, VPS37A,
VPS37B, VPS37C, VPS37D, VPS39, VPS41, VPS45, VPS4A, VPS4B, VPS50, VPS51, VPS51P1, VPS51P4, VPS52, VPS53, VPS54, VPS72, VPS8, VPS9D1, VRK1, VRK2, VRK3, VRTN, VSIG1, VSIG10, VSIG10L,
VSIR, VSNL1, VSTM2A, VSTM2A-OT1, VSTM2B, VSTM2L, VSTM4, VTA1, VTI1A, VTI1B, VTN, VTRNA1-1, VTRNA1-2, VTRNA1-3, VTRNA2-1, VWA1, VWA2, VWA3B, VWA5A, VWA5B1, VWA5B2, VWA7, VWA8, VWA8-AS1, VWC2L,
VWCE, VWDE, VXN, WAC, WAPL, WAPL-DT, WARS1, WARS2, WARS2-AS1, WAS, WASF1, WASF2, WASF3, WASH3P, WASH6P, WASHC2A, WASHC2C, WASHC2FP, WASHC3, WASHC4, WASHC5, WASL, WASL-DT, WBP1, WBP11,
WBP2, WBP2NL, WBP4, WDCP, WDFY1, WDFY2, WDFY3, WDFY3-AS2, WDFY4, WDHD1, WDPCP, WDR1, WDR11, WDR11-DT, WDR12, WDR17, WDR18, WDR19, WDR20, WDR24, WDR25, WDR26, WDR27, WDR3, WDR31,
WDR33, WDR35, WDR35-DT, WDR36, WDR37, WDR38, WDR4, WDR41, WDR43, WDR44, WDR45, WDR45B, WDR46, WDR47, WDR48, WDR5, WDR53, WDR54, WDR55, WDR59, WDR5B, WDR5B-DT, WDR6, WDR62, WDR7,
WDR70, WDR73, WDR74, WDR75, WDR76, WDR77, WDR81, WDR82, WDR83, WDR83OS, WDR86, WDR86-AS1, WDR87, WDR89, WDR90, WDR91, WDR97, WDSUB1, WDTC1, WEE1, WEE2-AS1, WFDC1, WFDC10A, WFDC11, WFDC2,
WFDC21P, WFDC3, WFDC5, WFDC8, WFIKKN2, WFS1, WHAMM, WHAMMP4, WHR1, WHRN, WHSC1L2P, WIF1, WIPF1, WIPF1-AS1, WIPF2, WIPF3, WIPI1, WIPI2, WIZ, WLS, WNK1, WNK2, WNK4, WNT1, WNT10A,
WNT10B, WNT11, WNT2, WNT2B, WNT3A, WNT4, WNT5A, WNT5A-AS1, WNT5B, WNT6, WNT7A, WNT9A, WRAP53, WRAP73, WRN, WRNIP1, WSB1, WSB2, WSCD1, WSCD2, WSPAR, WTAP, WTAPP1, WTIP, WWC1,
WWC2, WWC2-AS1, WWC2-AS2, WWC3, WWOX, WWP1, WWP2, WWTR1, WWTR1-AS1, XAB2, XAF1, XBP1, XDH, XIAP, XIRP1, XIRP2, XIST, XKR4, XKR4-AS1, XKR5, XKR6, XKR8, XKR9, XKRX, XNDC1N,
XPA, XPC, XPNPEP1, XPNPEP2, XPNPEP3, XPO1, XPO4, XPO5, XPO6, XPO7, XPOT, XPOTP1, XPR1, XRCC1, XRCC2, XRCC3, XRCC4, XRCC5, XRCC6, XRN1, XRN2, XRRA1, XTBD1, XXYLT1, XXYLT1-AS1,
XXYLT1-AS2, XYLB, XYLT1, YAE1, YAE1-DT, YAF2, YAP1, YAP1-DT, YARS1, YARS2, YBEY, YBX1, YBX1P7, YBX3, YDJC, YEATS2, YEATS4, YES1, YIF1A, YIF1B, YIPF1, YIPF2, YIPF3, YIPF4, YIPF5,
YIPF6, YIPF7, YJU2, YJU2B, YKT6, YLPM1, YME1L1, YOD1, YPEL1, YPEL2, YPEL3, YPEL3-DT, YPEL4, YPEL5, YRDC, YTHDC1, YTHDC2, YTHDF1, YTHDF2, YTHDF3, YTHDF3P1, YWHAB, YWHAE, YWHAG, YWHAH,
YWHAQ, YWHAZ, YY1, YY1AP1, Y_RNA, Z82214.1, Z82244.2, Z92544.2, Z93241.1, Z93930.2, Z94721.1, Z95114.4, Z97198.1, Z97205.2, Z97653.1, Z98752.1, Z98752.4, Z98885.3, Z99572.1, Z99774.1, Z99943.1, ZACN, ZAR1L, ZBBX, ZBED1,
ZBED11, ZBED3, ZBED3-AS1, ZBED4, ZBED5, ZBED5-AS1, ZBED6, ZBED8L, ZBP1, ZBTB1, ZBTB10, ZBTB11, ZBTB11-AS1, ZBTB12, ZBTB14, ZBTB16, ZBTB17, ZBTB18, ZBTB2, ZBTB20, ZBTB21, ZBTB22, ZBTB24, ZBTB25, ZBTB26,
ZBTB3, ZBTB33, ZBTB34, ZBTB35, ZBTB37, ZBTB38, ZBTB39, ZBTB4, ZBTB40, ZBTB41, ZBTB42, ZBTB43, ZBTB44, ZBTB44-DT, ZBTB45, ZBTB47, ZBTB48, ZBTB49, ZBTB5, ZBTB6, ZBTB7A, ZBTB7B, ZBTB7C, ZBTB8A, ZBTB8B,
ZBTB9, ZC2HC1A, ZC2HC1C, ZC3H10, ZC3H11A, ZC3H12A, ZC3H12C, ZC3H12D, ZC3H13, ZC3H14, ZC3H15, ZC3H18, ZC3H3, ZC3H4, ZC3H6, ZC3H7A, ZC3H7B, ZC3H8, ZC3HAV1, ZC3HAV1L, ZC3HC1, ZC4H2, ZCCHC12, ZCCHC14, ZCCHC17,
ZCCHC18, ZCCHC2, ZCCHC24, ZCCHC4, ZCCHC7, ZCCHC8, ZCCHC9, ZCRB1, ZCWPW1, ZCWPW2, ZDBF2, ZDHHC1, ZDHHC12, ZDHHC13, ZDHHC14, ZDHHC15, ZDHHC16, ZDHHC17, ZDHHC18, ZDHHC19, ZDHHC1P1, ZDHHC2, ZDHHC20, ZDHHC20P1, ZDHHC21,
ZDHHC22, ZDHHC23, ZDHHC24, ZDHHC3, ZDHHC4, ZDHHC5, ZDHHC6, ZDHHC7, ZDHHC8, ZDHHC8BP, ZDHHC9, ZEB1, ZEB1-AS1, ZEB2, ZEB2-AS1, ZER1, ZFAND1, ZFAND2A, ZFAND2A-DT, ZFAND2B, ZFAND3, ZFAND3-DT, ZFAND4, ZFAND5, ZFAND6,
ZFAS1, ZFAT, ZFAT-AS1, ZFC3H1, ZFHX2, ZFHX3, ZFHX3-AS1, ZFHX4, ZFHX4-AS1, ZFP1, ZFP14, ZFP2, ZFP28, ZFP28-DT, ZFP3-DT, ZFP30, ZFP36, ZFP36L1, ZFP36L2, ZFP37, ZFP41, ZFP57, ZFP62, ZFP64, ZFP69,
ZFP69B, ZFP82, ZFP90, ZFP91, ZFPL1, ZFPM2, ZFR, ZFTRAF1, ZFX, ZFX-AS1, ZFY, ZFYVE1, ZFYVE16, ZFYVE19, ZFYVE21, ZFYVE26, ZFYVE27, ZFYVE28, ZFYVE9, ZG16, ZGLP1, ZGPAT, ZGRF1, ZHX1, ZHX1-C8orf76,
ZHX2, ZHX3, ZIC1, ZIC2, ZIC3, ZIC4, ZIC5, ZIK1, ZIM2, ZIM2-AS1, ZIM3, ZKSCAN1, ZKSCAN2, ZKSCAN2-DT, ZKSCAN3, ZKSCAN4, ZKSCAN5, ZKSCAN7, ZKSCAN8, ZMAT1, ZMAT2, ZMAT3, ZMAT4, ZMAT5, ZMIZ1,
ZMIZ1-AS1, ZMIZ2, ZMPSTE24, ZMYM1, ZMYM2, ZMYM3, ZMYM4, ZMYM5, ZMYM6, ZMYND10, ZMYND11, ZMYND12, ZMYND15, ZMYND19, ZMYND8, ZNF10, ZNF100, ZNF101, ZNF106, ZNF107, ZNF112, ZNF114, ZNF12, ZNF121, ZNF132,
ZNF133, ZNF134, ZNF135, ZNF136, ZNF138, ZNF14, ZNF140, ZNF141, ZNF142, ZNF143, ZNF143-AS1, ZNF146, ZNF148, ZNF155, ZNF16, ZNF160, ZNF165, ZNF169, ZNF17, ZNF174, ZNF175, ZNF177, ZNF18, ZNF180, ZNF181,
ZNF182, ZNF184, ZNF185, ZNF189, ZNF19, ZNF195, ZNF2, ZNF20, ZNF200, ZNF202, ZNF205, ZNF207, ZNF211, ZNF212, ZNF213, ZNF213-AS1, ZNF214, ZNF217, ZNF219, ZNF22, ZNF22-AS1, ZNF221, ZNF222, ZNF223, ZNF224,
ZNF225, ZNF225-AS1, ZNF226, ZNF227, ZNF229, ZNF23, ZNF230, ZNF230-DT, ZNF232, ZNF232-AS1, ZNF233, ZNF234, ZNF235, ZNF236, ZNF236-DT, ZNF239, ZNF24, ZNF248, ZNF25, ZNF25-DT, ZNF250, ZNF251, ZNF252P, ZNF252P-AS1, ZNF253,
ZNF254, ZNF256, ZNF26, ZNF260, ZNF263, ZNF264, ZNF266, ZNF267, ZNF268, ZNF271P, ZNF273, ZNF274, ZNF276, ZNF276-AS1, ZNF277, ZNF277-AS1, ZNF28, ZNF280A, ZNF280B, ZNF280C, ZNF280D, ZNF281, ZNF282, ZNF283, ZNF284,
ZNF285, ZNF286A, ZNF286B, ZNF287, ZNF292, ZNF295-AS1, ZNF3, ZNF30, ZNF300, ZNF300P1, ZNF302, ZNF304, ZNF316, ZNF317, ZNF318, ZNF319, ZNF32, ZNF320, ZNF321P, ZNF322, ZNF324, ZNF324B, ZNF326, ZNF329, ZNF331,
ZNF333, ZNF334, ZNF335, ZNF337, ZNF337-AS1, ZNF33A, ZNF33B, ZNF34, ZNF341, ZNF341-AS1, ZNF343, ZNF345, ZNF346, ZNF35, ZNF350, ZNF354A, ZNF354B, ZNF354C, ZNF358, ZNF362, ZNF365, ZNF367, ZNF37A, ZNF37BP, ZNF382,
ZNF383, ZNF384, ZNF385A, ZNF385B, ZNF385C, ZNF385D, ZNF385D-AS2, ZNF391, ZNF394, ZNF395, ZNF396, ZNF397, ZNF398, ZNF407, ZNF407-AS1, ZNF408, ZNF41, ZNF410, ZNF414, ZNF415, ZNF415P1, ZNF416, ZNF417, ZNF418, ZNF419,
ZNF420, ZNF423, ZNF425, ZNF426, ZNF426-DT, ZNF428, ZNF429, ZNF43, ZNF430, ZNF431, ZNF432, ZNF433, ZNF433-AS1, ZNF436, ZNF436-AS1, ZNF438, ZNF439, ZNF44, ZNF440, ZNF441, ZNF442, ZNF443, ZNF444, ZNF445, ZNF446,
ZNF449, ZNF45, ZNF451, ZNF454, ZNF460, ZNF460-AS1, ZNF461, ZNF462, ZNF468, ZNF470, ZNF470-DT, ZNF471, ZNF473, ZNF473-AS1, ZNF474, ZNF475, ZNF48, ZNF480, ZNF483, ZNF484, ZNF485, ZNF486, ZNF487, ZNF488, ZNF490,
ZNF491, ZNF493, ZNF496, ZNF497, ZNF500, ZNF501, ZNF502, ZNF503, ZNF503-AS1, ZNF503-AS2, ZNF506, ZNF507, ZNF510, ZNF511, ZNF511-PRAP1, ZNF512, ZNF512B, ZNF513, ZNF514, ZNF516, ZNF516-AS1, ZNF516-DT, ZNF517, ZNF518A, ZNF518B,
ZNF519, ZNF521, ZNF524, ZNF525, ZNF526, ZNF527, ZNF528, ZNF528-AS1, ZNF529, ZNF529-AS1, ZNF530, ZNF532, ZNF536, ZNF540, ZNF541, ZNF542P, ZNF543, ZNF544, ZNF546, ZNF547, ZNF548, ZNF549, ZNF550, ZNF551, ZNF552,
ZNF554, ZNF555, ZNF556, ZNF557, ZNF558, ZNF559, ZNF559-ZNF177, ZNF560, ZNF561, ZNF561-AS1, ZNF562, ZNF563, ZNF564, ZNF565, ZNF566, ZNF566-AS1, ZNF567, ZNF568, ZNF569, ZNF56P, ZNF57, ZNF570, ZNF571, ZNF571-AS1, ZNF572,
ZNF573, ZNF574, ZNF575, ZNF576, ZNF577, ZNF578, ZNF579, ZNF580, ZNF581, ZNF582, ZNF582-DT, ZNF583, ZNF584, ZNF585A, ZNF585B, ZNF586, ZNF587, ZNF587B, ZNF589, ZNF592, ZNF593, ZNF593OS, ZNF594, ZNF594-DT, ZNF596,
ZNF598, ZNF599, ZNF600, ZNF605, ZNF606, ZNF606-AS1, ZNF607, ZNF608, ZNF609, ZNF610, ZNF611, ZNF613, ZNF614, ZNF615, ZNF616, ZNF618, ZNF619, ZNF620, ZNF621, ZNF622, ZNF624, ZNF625, ZNF626, ZNF627, ZNF628,
ZNF629, ZNF630, ZNF638, ZNF639, ZNF641, ZNF644, ZNF646, ZNF649, ZNF649-AS1, ZNF652, ZNF652-AS1, ZNF653, ZNF654, ZNF655, ZNF66, ZNF660, ZNF664, ZNF665, ZNF667, ZNF667-AS1, ZNF668, ZNF669, ZNF670, ZNF670-ZNF695, ZNF672,
ZNF674, ZNF674-AS1, ZNF675, ZNF677, ZNF678, ZNF680, ZNF681, ZNF682, ZNF683, ZNF684, ZNF687, ZNF687-AS1, ZNF688, ZNF689, ZNF69, ZNF691, ZNF691-DT, ZNF692, ZNF692-DT, ZNF695, ZNF696, ZNF697, ZNF699, ZNF7, ZNF70,
ZNF700, ZNF701, ZNF702P, ZNF703, ZNF704, ZNF706, ZNF708, ZNF709, ZNF71, ZNF710, ZNF711, ZNF713, ZNF714, ZNF717, ZNF718, ZNF721, ZNF724, ZNF726, ZNF730, ZNF732, ZNF737, ZNF738, ZNF74, ZNF740, ZNF746,
ZNF747, ZNF747-DT, ZNF749, ZNF750, ZNF75A, ZNF75D, ZNF76, ZNF761, ZNF763, ZNF764, ZNF765, ZNF766, ZNF767P, ZNF768, ZNF77, ZNF770, ZNF771, ZNF772, ZNF773, ZNF774, ZNF775, ZNF775-AS1, ZNF776, ZNF777, ZNF778,
ZNF778-DT, ZNF780A, ZNF780B, ZNF781, ZNF782, ZNF783, ZNF784, ZNF785, ZNF786, ZNF787, ZNF789, ZNF79, ZNF790, ZNF790-AS1, ZNF791, ZNF792, ZNF799, ZNF8, ZNF8-DT, ZNF8-ERVK3-1, ZNF800, ZNF804A, ZNF804B, ZNF805, ZNF808,
ZNF81, ZNF813, ZNF814, ZNF816, ZNF816-ZNF321P, ZNF818P, ZNF821, ZNF823, ZNF826P, ZNF827, ZNF829, ZNF83, ZNF830, ZNF833P, ZNF835, ZNF836, ZNF837, ZNF839, ZNF84, ZNF84-DT, ZNF841, ZNF843, ZNF844, ZNF845, ZNF85,
ZNF850, ZNF850-DT, ZNF852, ZNF860, ZNF862, ZNF865, ZNF875, ZNF878, ZNF879, ZNF880, ZNF883, ZNF888, ZNF891, ZNF892, ZNF90, ZNF91, ZNF92, ZNF93, ZNFX1, ZNG1A, ZNG1B, ZNG1C, ZNG1E, ZNG1F, ZNHIT1,
ZNHIT2, ZNHIT3, ZNHIT6, ZNRD2, ZNRF1, ZNRF2, ZNRF3, ZNRF3-AS1, ZP1, ZP3, ZPBP, ZPLD1, ZPLD2P, ZPR1, ZRANB1, ZRANB2, ZRANB2-DT, ZRANB3, ZRSR2, ZSCAN10, ZSCAN12, ZSCAN16, ZSCAN16-AS1, ZSCAN18, ZSCAN2,
ZSCAN20, ZSCAN21, ZSCAN22, ZSCAN23, ZSCAN25, ZSCAN26, ZSCAN29, ZSCAN30, ZSCAN31, ZSCAN32, ZSCAN5A, ZSCAN5A-AS1, ZSCAN9, ZSWIM1, ZSWIM2, ZSWIM3, ZSWIM4, ZSWIM5, ZSWIM6, ZSWIM7, ZSWIM8, ZSWIM9, ZW10, ZWILCH, ZWINT,
ZXDC, ZYG11A, ZYG11B, ZYX, ZZEF1, ZZZ3
